# OROFACIAL CLEFT 1

Organism: Homo sapiens
Source: DisGeNET, all sources
Class: Disease or Syndrome

Score 0.3 or more (2):
NECTIN2, PVR

Score below 0.1, mostly text-mined (26):
CDH1, IRF6, MSX1, TGFA, BCL3, MYH9, VAX1, ABCA4, BDNF, BMP4, BRCA1, BRCA2, CBS, EDN1, EDNRB, EYA1, MTHFR, OFC1, OFC3, PRL, NECTIN1, TRAF6, ARHGAP29, PNRC1, UBR1,
MIR146A

UMLS: C1861537
